Compounds and their targets, Probes & Drugs
Organism: Homo sapiens
Each line gives the genes, then the name.

MAPT (biochemical pActivity 4.95); TP53 (biochemical pActivity 5.0) -> PD233852
MAPT (biochemical pActivity 4.95); TP53 (biochemical pActivity 5.2) -> PD229216
MAPT (biochemical pActivity 4.95); TP53 (biochemical pActivity 8.4) -> PD232789
MAPT (biochemical pActivity 4.97) -> PD225954
MAPT (biochemical pActivity 4.97) -> PD227692
MAPT (biochemical pActivity 4.97) -> PD232894
MAPT (biochemical pActivity 4.97); CYP3A4 (biochemical pActivity 6.1) -> Asarinin
MAPT (biochemical pActivity 4.97); LMNA (biochemical pActivity 7.65) -> PD230552
MAPT (biochemical pActivity 4.97); LMNA (biochemical pActivity 8.2); THRB (biochemical pActivity 5.75) -> PD230676
MAPT (biochemical pActivity 4.97); LMNA (biochemical pActivity 8.49) -> PD231041
MAPT (biochemical pActivity 4.97); POLB (biochemical pActivity 4.4); TDP1 (biochemical pActivity 4.7) -> WAY-330484
MAPT (biochemical pActivity 5.0) -> AstaXin
MAPT (biochemical pActivity 5.0) -> WAY-384156
MAPT (biochemical pActivity 5.0) -> PD226243
MAPT (biochemical pActivity 5.0) -> PD226660
MAPT (biochemical pActivity 5.0) -> PD226741
MAPT (biochemical pActivity 5.0) -> PD226743
MAPT (biochemical pActivity 5.0) -> PD226966
MAPT (biochemical pActivity 5.0) -> PD227232
MAPT (biochemical pActivity 5.0) -> PD227618
MAPT (biochemical pActivity 5.0) -> PD227766
MAPT (biochemical pActivity 5.0) -> PD228034
MAPT (biochemical pActivity 5.0) -> PD228421
MAPT (biochemical pActivity 5.0) -> PD229536
MAPT (biochemical pActivity 5.0) -> PD229747
MAPT (biochemical pActivity 5.0) -> PD230351
MAPT (biochemical pActivity 5.0) -> PD230671
MAPT (biochemical pActivity 5.0) -> PD230752
MAPT (biochemical pActivity 5.0) -> PD230754
MAPT (biochemical pActivity 5.0) -> PD231031
MAPT (biochemical pActivity 5.0) -> PD233078
MAPT (biochemical pActivity 5.0); FTL (biochemical pActivity 4.45); TP53 (biochemical pActivity 4.9) -> PD227379
MAPT (biochemical pActivity 5.0); FTL (biochemical pActivity 4.5) -> PD233433
MAPT (biochemical pActivity 5.0); FTL (biochemical pActivity 4.95); LMNA (biochemical pActivity 4.45) -> PD231686
MAPT (biochemical pActivity 5.0); GAA (biochemical pActivity 5.0); KDM4E (biochemical pActivity 4.55) -> PD226548
MAPT (biochemical pActivity 5.0); GAA (biochemical pActivity 5.2) -> PD233905
MAPT (biochemical pActivity 5.0); LMNA (biochemical pActivity 6.8); TP53 (biochemical pActivity 5.5) -> PD227093
MAPT (biochemical pActivity 5.0); LMNA (biochemical pActivity 7.4); TP53 (biochemical pActivity 4.9) -> PD226857
MAPT (biochemical pActivity 5.0); LMNA (biochemical pActivity 7.55) -> PD233623
MAPT (biochemical pActivity 5.0); LMNA (biochemical pActivity 8.49); TDP1 (biochemical pActivity 4.6) -> PD227377
